# ATOH1 (atonal bHLH transcription factor 1)

Organism: Homo sapiens
Source: ChEA3 tissue library, urinary
Content: genes co-expressed with the factor in samples of this tissue

Co-expressed genes (300):
GAP43, LAMP5, RP11-3L10.2, SLC17A6, RP11-120I21.3, NEUROG1, HBD, DCX, NSG2, GNG3, STMN2, RP11-3L10.3, ARHGAP19-SLIT1, PPP1R17, OLIG3, NEUROD4, MCRIP2P1, NHLH1, ELSPBP1, RP11-305B6.1, TAGLN3, PLAC1, SCG2, SNRPGP10, PRR32,
YWHAZP2, RPL21P18, HES6, RP11-812D23.1, RP11-467I20.3, KLF2P1, CNTN2, PAK1IP1, SDAD1, NEUROD1, BTBD17, PUS3, SLC5A7, ZSCAN16, RAMAC, ATP6V1G2, ZIC1, RPS17P14, ZNF830, AC090602.2, TCEAL4, EIF1B, RP11-94D20.1, PDCL3, RNF7,
CHRNA3, PNOC, FAM181A, ISL1, RP11-817O13.1, ING3, PRDX4, RIOK1, TNNI3, RBP1, ADAM18, RTN1, GTF2F1, OCA2, PPIL4, LEO1, UTP3, LTV1, TMTC3, NHLH2, MRPL21, C22orf31, NEFL, NAA35, EMC4,
RSL1D1, SRP19, C14orf119, NCBP2AS2, PCDHA11, CTC-479C5.11, RPSAP29, TSPAN2, GPATCH4, CAMLG, RPS27P22, RPL7P44, SMIM10L1, SINHCAFP2, UQCC4, CCDC140, PLP1, CCDC59, RP11-324H7.1, ARL16, PINX1, IWS1, TMSB15B, TAL2, MPHOSPH10,
IL17B, EBAG9, HDAC2, KCNJ2, RP11-1035H13.3, PPY, MED19, LIM2, ZCRB1, CTB-1048E9.7, PGBD1, NIFK, FAM162A, WI2-1896O14.1, RP9, PPP2R3C, MSANTD4, PAX3, UTP14A, RPP38, DPCD, PTRH2, SNRPC, NPM1P40, SPIN2B,
CFDP1, UTP23, CER1, PBDC1, RHOQP3, FKBP1B, ZNF511, BLOC1S4, GMFB, SELENOH, SARNP, NAP1L3, YTHDF2, RP3-340B19.2, COMMD2, GARIN5A, KCNJ3, ZNF35, RBM22, YAE1, LRRC69, ZCCHC17, TXNL4A, GTPBP4, DYNLT1,
EIF1P2, RPS3AP29, KIAA1586, RPL13P12, NUFIP1, UPF3B, XPA, RPL5, DNAJC25, CCDC112, IFTAP, C1orf52, TMEM31, HOXD1, DCT, NOL7, MRS2, CCDC43, MESD, TRMT10C, SVBP, ALKBH2, PRL, TMEM223, LEFTY2,
RP11-319C21.1, NGDN, SSB, MTF2, USP10, SNAPIN, BRCC3, KREMEN2, POTEF, NRBF2, PSMA4, RPL21P38, PSPC1, POLR1F, ABT1, PCDHB2, JAGN1, MRM2, PHAX, CTD-2576F9.1, C18ORF21, BEX2, ADAMTS8, FAF2, FAM217B,
CWC27, DNAAF2, RP11-179A10.2, DKKL1, TERF2IP, HNRNPR, RPS3AP5, RP11-1082I11.2, LEMD1, ACP1, RNASEH1, FGF23, CDC5L, PSMB1, FIMP1, FNDC5, EMC6, TGS1, MRPL16, PNO1, SRSF12, RPL14, RPL26L1, AKIRIN1, P3H4,
SMIM19, PSMA7, TAF7, GOLIM4, DRGX, AC109638.1, SEC13, ZIC4, TRMT6, COIL, GGNBP2, MORF4L2, RNF8, RWDD1, DNAJC2, UQCC6, FAM32A, SRP72, ZNF669, ATP6V1G1, MFAP1, FKBP3, BOD1, PSMB6, NOSIP,
DLL3, CEP57, RP11-706O15.8, RP11-543B16.1, PABPC1P3, BTN2A1, R3HCC1, RP11-449H3.3, BCAS2, EIF5, HEY2, KLRF2, TIMM29, FMC1-LUC7L2, WDR54, RTRAF, H2AZ1, PSMC1, MRPL13, DPH3, SMC3, ACTL6B, DNAJC8, SMARCE1, PSMD7,
RPSAP48, BCCIP, RP11-80H18.3, MRPS31, NEUROD2, WASF1, RP11-20O24.4, ISY1, RP1-140K8.2, PNN, KCNB2, RAE1, RBMX2, KHDRBS1, APLP1, RP11-119F7.6, PWP1, PAFAH1B3, SSBP1, PTPMT1, SNRPA1, CHRNB3, NCALD, MRPS21, CES5AP1
